Organism: Homo sapiens
Source: Gene Ontology annotations
Aspect: biological process
Evidence codes: IEA electronic annotation

Genes annotated directly (1):
- SCN11A (sodium voltage-gated channel alpha subunit 11): involved in, IEA

Further genes annotated to more specific terms (12):
SHANK1 DRD3 MRGPRX1 NMB HPN NMBR ADRA1A CACNG2 OXTR NPSR1 TMC2 TMC1

GO term: reflex
An automatic response to a stimulus beginning with a nerve impulse from a receptor and ending with the action of an effector such as a gland or a muscle. Signaling never reaches a level of consciousness.
Identifier: GO:0060004
Parent terms: is a response to external stimulus
Child terms with annotated genes: musculoskeletal movement, spinal reflex action (1); vestibular reflex (2); righting reflex (2); eye blink reflex (1); milk ejection reflex (1); pilomotor reflex (2); sneeze reflex (3)
